GOLIM4
Homo sapiens, miEAA, miRTarBase mature

microRNAs (44):
hsa-miR-105-3p, hsa-miR-10a-3p, hsa-miR-148a-3p, hsa-miR-149-5p, hsa-miR-16-1-3p, hsa-miR-186-5p, hsa-miR-1910-3p, hsa-miR-199a-3p, hsa-miR-199b-3p, hsa-miR-203a-5p, hsa-miR-222-5p, hsa-miR-2682-5p, hsa-miR-302a-5p, hsa-miR-30a-3p, hsa-miR-30d-3p, hsa-miR-30e-3p, hsa-miR-3129-5p, hsa-miR-3163, hsa-miR-34b-5p, hsa-miR-3659, hsa-miR-4282, hsa-miR-4468, hsa-miR-4477a, hsa-miR-449c-5p, hsa-miR-4658,
hsa-miR-487a-5p, hsa-miR-487b-5p, hsa-miR-5000-5p, hsa-miR-556-3p, hsa-miR-574-5p, hsa-miR-646, hsa-miR-6511a-5p, hsa-miR-6780a-3p, hsa-miR-6790-5p, hsa-miR-6806-5p, hsa-miR-6808-5p, hsa-miR-6881-3p, hsa-miR-6893-5p, hsa-miR-7111-3p, hsa-miR-8055, hsa-miR-877-3p, hsa-miR-92a-3p, hsa-miR-936, hsa-miR-940
